Organism: Mus musculus
Source: miEAA, miRPathDB GO Biological process mature

microRNAs (4):
- mmu-miR-1306-5p
- mmu-miR-466c-5p
- mmu-miR-466o-5p
- mmu-miR-466b-5p

microRNA set: protein-containing complex disassembly
